gastric fundus
Homo sapiens, TISSUES (Jensen lab), knowledge channel; confidence from 1 to 5

That part of the stomach to the left and above the level of the entrance of the esophagus.

Identifier: BTO:0000502
Parent terms: part of stomach
Aspect: BrendaTissueOBO

Genes annotated directly (1):
- GOLGA4 (golgin A4): confidence 4, UniProtKB-RC
